Phenotype: resistance to chemicals: decreased (amitrole) (part 1 of 2)
Species: Saccharomyces cerevisiae S288C
Database: Saccharomyces Genome Database phenotype annotations
Parent terms: is a resistance to chemicals: decreased

Genes whose perturbation gives this phenotype (602):
- YOR019W (uncharacterized protein): null, systematic mutation set PMID:20691087
- SNF6: null, systematic mutation set PMID:20691087
- UBP11: null, systematic mutation set PMID:20691087
- ERG5: null, systematic mutation set PMID:20691087
- HMX1: null, systematic mutation set PMID:20691087
- CDC50: null, systematic mutation set PMID:20691087
- PXP1: null, systematic mutation set PMID:20691087
- EXG2: null, systematic mutation set PMID:20691087
- KRE28: null, systematic mutation set PMID:20691087
- YDR491C: null, systematic mutation set PMID:20691087
- ARL3: null, systematic mutation set PMID:20691087
- POM33: null, systematic mutation set PMID:20691087
- TOP3: null, systematic mutation set PMID:20691087
- GIR2: overexpression, classical genetics PMID:19448108
- RCE1: null, systematic mutation set PMID:20691087
- YLR225C: null, systematic mutation set PMID:20691087
- BFR1 (Bfr1p): null, systematic mutation set PMID:20691087
- TRM9: null, systematic mutation set PMID:20691087
- XRN1: null, systematic mutation set PMID:20691087
- ENV7: null, systematic mutation set PMID:20691087
- YLR434C: null, systematic mutation set PMID:20691087
- YMR027W: null, systematic mutation set PMID:20691087
- YKU70: null, systematic mutation set PMID:20691087
- SMY1: null, systematic mutation set PMID:20691087
- TRS33 (Trs33p): null, systematic mutation set PMID:20691087
- PMA2: null, systematic mutation set PMID:20691087
- DFP4: null, systematic mutation set PMID:20691087
- PTR2 (Ptr2p): null, systematic mutation set PMID:20691087
- BXI1: null, systematic mutation set PMID:20691087
- COX7: null, systematic mutation set PMID:20691087
- TEX1: null, systematic mutation set PMID:20691087
- SNF2: null, systematic mutation set PMID:20691087
- SUL1 (sulfate permease): null, systematic mutation set PMID:20691087
- MSC7: null, systematic mutation set PMID:20691087
- BCH2: null, systematic mutation set PMID:20691087
- RAV1 (Rav1p): null, systematic mutation set PMID:20691087
- MST27: null, systematic mutation set PMID:20691087
- BNA5: null, systematic mutation set PMID:20691087
- GET4: null, systematic mutation set PMID:20691087
- LEA1: null, systematic mutation set PMID:20691087
- FLO11: null, systematic mutation set PMID:20691087
- GTO3: null, systematic mutation set PMID:20691087
- KRE6: null, systematic mutation set PMID:20691087
- HLR1: null, systematic mutation set PMID:20691087
- SNF8: null, systematic mutation set PMID:20691087
- YDR431W: null, systematic mutation set PMID:20691087
- YJR087W: null, systematic mutation set PMID:20691087
- PUF6: null, systematic mutation set PMID:20691087
- APL6: null, systematic mutation set PMID:20691087
- HOT13: null, systematic mutation set PMID:20691087
- UNG1: null, systematic mutation set PMID:20691087
- YEL008W: null, systematic mutation set PMID:20691087
- REC104: null, systematic mutation set PMID:20691087
- MAL32 (alpha-glucosidase MAL32): null, systematic mutation set PMID:20691087
- ALT1: null, systematic mutation set PMID:20691087
- TUS1 (Rho family guanine nucleotide exchange factor TUS1): null, systematic mutation set PMID:20691087
- YIL086C (uncharacterized protein): null, systematic mutation set PMID:20691087
- SOH1: null, systematic mutation set PMID:20691087
- ATG15: null, systematic mutation set PMID:20691087
- YGL260W: null, systematic mutation set PMID:20691087
- AFT2 (Aft2p): null, systematic mutation set PMID:20691087
- REX2: null, systematic mutation set PMID:20691087
- MF(ALPHA)2: null, systematic mutation set PMID:20691087
- FUR4: null, systematic mutation set PMID:20691087
- DAL81: null, systematic mutation set PMID:20691087
- APM2: null, systematic mutation set PMID:20691087
- PEX3: null, systematic mutation set PMID:20691087
- PFA5: null, systematic mutation set PMID:20691087
- YML053C (uncharacterized protein): null, systematic mutation set PMID:20691087
- YBL055C: null, systematic mutation set PMID:20691087
- GCN1: null, classical genetics PMID:8497269; null, classical genetics, significantly reduced growth on 3-AT, a competitive inhibitor of HIS3 that induces histidine starvat PMID:40862493
- MET8: null, systematic mutation set PMID:20691087
- ENT4: null, systematic mutation set PMID:20691087
- UBX2: null, systematic mutation set PMID:20691087
- RIM15: null, systematic mutation set PMID:20691087
- YOL150C: null, systematic mutation set PMID:20691087
- BUD22: null, systematic mutation set PMID:20691087
- HTZ1: null, systematic mutation set PMID:20691087
- ASC1: null, systematic mutation set PMID:20691087
- TMA108: null, classical genetics PMID:20691087; null, systematic mutation set PMID:20691087
- GAS2: null, systematic mutation set PMID:20691087
- PHA2: null, systematic mutation set PMID:20691087
- SEC22: null, systematic mutation set PMID:20691087
- SOD1: null, systematic mutation set PMID:20691087
- STE24 (zinc metalloprotease): null, systematic mutation set PMID:20691087
- THI7 (thiamine transporter THI7): null, systematic mutation set PMID:20691087
- SWI6: null, systematic mutation set PMID:20691087
- MME1: null, systematic mutation set PMID:20691087
- TIF11: reduction of function, classical genetics PMID:17242201
- MDY2: null, systematic mutation set PMID:20691087
- RTC6: null, classical genetics PMID:20691087; null, systematic mutation set PMID:20691087
- THR1: null, classical genetics, approximately 100-fold times more sensitive than the wild-type PMID:20305002
- YDL050C: null, systematic mutation set PMID:20691087
- CYK3: null, systematic mutation set PMID:20691087
- SDS24 (Sds24p): null, systematic mutation set PMID:20691087
- SSK2: null, systematic mutation set PMID:20691087
- PET111: null, systematic mutation set PMID:20691087
- STB5: null, systematic mutation set PMID:20691087
- YER135C: null, systematic mutation set PMID:20691087
- BBC1 (Bbc1p): null, systematic mutation set PMID:20691087
- ECM30: null, systematic mutation set PMID:20691087
- NAS6: null, systematic mutation set PMID:20691087
- DAS1: null, systematic mutation set PMID:20691087
- LSM12: null, systematic mutation set PMID:20691087
- YJL213W: null, systematic mutation set PMID:20691087
- IRA2: null, systematic mutation set PMID:20691087
- ZAP1: null, systematic mutation set PMID:20691087
- SRO77 (putative Rab GTPase-binding protein SRO77): null, systematic mutation set PMID:20691087
- FLO1: null, systematic mutation set PMID:20691087
- LAM5 (Lam5p): null, systematic mutation set PMID:20691087
- IST3: null, systematic mutation set PMID:20691087
- YOL163W: null, systematic mutation set PMID:20691087
- YPR170C: null, systematic mutation set PMID:20691087
- YIM1: null, systematic mutation set PMID:20691087
- GLR1: null, systematic mutation set PMID:20691087
- YIH1 (Yih1p): overexpression, classical genetics, reduced growth on 3-AT, a competitive inhibitor of HIS3 that induces histidine starvation, using a s PMID:40862493
- TNA1: null, systematic mutation set PMID:20691087
- BCK2: null, systematic mutation set PMID:20691087
- COG8: null, systematic mutation set PMID:20691087
- HUA1: null, systematic mutation set PMID:20691087
- BNR1: null, systematic mutation set PMID:20691087
- MEI5: null, systematic mutation set PMID:20691087
- HDA3 (Hda3p): null, systematic mutation set PMID:20691087
- YBR220C: null, systematic mutation set PMID:20691087
- BUG1: null, systematic mutation set PMID:20691087
- PUL3: null, systematic mutation set PMID:20691087
- VAC8 (protein anchor VAC8): null, systematic mutation set PMID:20691087
- HXK2: null, systematic mutation set PMID:20691087
- AUA1: dominant negative, classical genetics PMID:8497191
- NGG1: null, systematic mutation set PMID:20691087
- SLX9: null, systematic mutation set PMID:20691087
- SPR6: null, systematic mutation set PMID:20691087
- FRK1: null, systematic mutation set PMID:20691087
- YJR146W: null, systematic mutation set PMID:20691087
- YGR064W: null, systematic mutation set PMID:20691087
- FCY22: null, systematic mutation set PMID:20691087
- YHR049C-A: null, systematic mutation set PMID:20691087
- IRS4: null, systematic mutation set PMID:20691087
- IFM1: null, systematic mutation set PMID:20691087
- PDB1 (pyruvate dehydrogenase (acetyl-transferring) subunit E1 beta): null, systematic mutation set PMID:20691087
- NTC20: null, systematic mutation set PMID:20691087
- PDA1: null, systematic mutation set PMID:20691087
- STP22: null, systematic mutation set PMID:20691087
- NCA2: null, systematic mutation set PMID:20691087
- RAD4: null, systematic mutation set PMID:20691087
- VID28: null, systematic mutation set PMID:20691087
- IDP2: null, systematic mutation set PMID:20691087
- YPR012W: null, systematic mutation set PMID:20691087
- MRX19 (Mrx19p): null, systematic mutation set PMID:20691087
- ATG22: null, systematic mutation set PMID:20691087
- CHO2: null, systematic mutation set PMID:20691087
- TRP5: null, systematic mutation set PMID:20691087
- HEH2 (Heh2p): null, systematic mutation set PMID:20691087
- TOF2: null, systematic mutation set PMID:20691087
- SPR2: null, systematic mutation set PMID:20691087
- YHC3: null, systematic mutation set PMID:20691087
- ERG2: null, systematic mutation set PMID:20691087
- YMC2: null, systematic mutation set PMID:20691087
- YPT11: null, systematic mutation set PMID:20691087
- EEB1: null, systematic mutation set PMID:20691087
- VTS1: null, systematic mutation set PMID:20691087
- SHE10: null, systematic mutation set PMID:20691087
- COX18: null, systematic mutation set PMID:20691087
- SLI1: null, systematic mutation set PMID:20691087
- ATO2: null, systematic mutation set PMID:20691087
- ARO10: null, systematic mutation set PMID:20691087
- TIF5: conditional, classical genetics, elevated temperature (37°C), Similar results seen for several other C-terminal domain mutant alleles: tif5-F364S, tif5-F324I, tif PMID:15964804; reduction of function, classical genetics, This mutation specifically eliminates GDP-dissociation inhibitor (GDI) activity PMID:20485439
- TIM18 (Tim18p): null, systematic mutation set PMID:20691087
- UTR2: null, systematic mutation set PMID:20691087
- VPS52: null, systematic mutation set PMID:20691087
- LAT1: null, systematic mutation set PMID:20691087
- YOR1: null, systematic mutation set PMID:20691087
- NPL6 (Npl6p): null, systematic mutation set PMID:20691087
- PBP4 (Pbp4p): null, systematic mutation set PMID:20691087
- LYS20: null, systematic mutation set PMID:20691087
- SNR57: null, classical genetics, measured during exponential growth PMID:18256246
- YPK1: null, systematic mutation set PMID:20691087
- SNF1: null, systematic mutation set PMID:20691087
- PAF1: null, systematic mutation set PMID:20691087
- YBR090C: null, systematic mutation set PMID:20691087
- RPN4: null, systematic mutation set PMID:20691087
- MUD2: null, systematic mutation set PMID:20691087
- SSU1: null, systematic mutation set PMID:20691087
- YDR442W: null, systematic mutation set PMID:20691087
- LOH1 (Loh1p): null, systematic mutation set PMID:20691087
- SDH5: null, systematic mutation set PMID:20691087
- ROQ1: null, systematic mutation set PMID:20691087
- MSS11: null, systematic mutation set PMID:20691087
- VAC14: null, systematic mutation set PMID:20691087
- DMO1: null, systematic mutation set PMID:20691087
- TUF1: null, systematic mutation set PMID:20691087
- ARK1: null, systematic mutation set PMID:20691087
- PET127: null, systematic mutation set PMID:20691087
- YOR072W: null, systematic mutation set PMID:20691087
- NPT1: null, systematic mutation set PMID:20691087
- CRG1: null, systematic mutation set PMID:20691087
- NEL1 (GTPase-activating protein NEL1): null, systematic mutation set PMID:20691087
- EBS1 (Ebs1p): overexpression, classical genetics PMID:16467471
- EAP1: null, systematic mutation set PMID:20691087
- TOK1: null, systematic mutation set PMID:20691087
- UBP3: null, systematic mutation set PMID:20691087
- UBA3 (NEDD8-activating protein UBA3): null, systematic mutation set PMID:20691087
- ABF2: null, systematic mutation set PMID:20691087
- ASE1: null, systematic mutation set PMID:20691087
- HSP26 (chaperone protein HSP26): null, systematic mutation set PMID:20691087
- YOR292C (uncharacterized protein): null, systematic mutation set PMID:20691087
- ZRT1: null, systematic mutation set PMID:20691087
- CBF1: null, systematic mutation set PMID:20691087
- NKP2: null, systematic mutation set PMID:20691087
- YKR040C: null, systematic mutation set PMID:20691087
- ADH6: null, systematic mutation set PMID:20691087
- LRG1: null, systematic mutation set PMID:20691087
- BUD6: null, systematic mutation set PMID:20691087
- SWA2: null, systematic mutation set PMID:20691087
- MFB1: null, systematic mutation set PMID:20691087
- CCS1: null, systematic mutation set PMID:20691087
- BCK1: null, systematic mutation set PMID:20691087
- YOR364W: null, systematic mutation set PMID:20691087
- CLN1: null, systematic mutation set PMID:20691087
- YJL175W: null, systematic mutation set PMID:20691087
- PUF3: null, systematic mutation set PMID:20691087
- UME6: null, systematic mutation set PMID:20691087
- PRO2: null, systematic mutation set PMID:20691087
- RNY1 (ribonuclease T2): null, systematic mutation set PMID:20691087
- GTR1: null, systematic mutation set PMID:20691087
- JJJ1 (Jjj1p): null, systematic mutation set PMID:20691087
- MUB1: null, systematic mutation set PMID:20691087
- RGP1: null, systematic mutation set PMID:20691087
- COG7: null, systematic mutation set PMID:20691087
- YPR147C: null, systematic mutation set PMID:20691087
- YNG1: null, systematic mutation set PMID:20691087
- YOR302W: null, systematic mutation set PMID:20691087
- COX17: null, systematic mutation set PMID:20691087
- CYT1 (ubiquinol--cytochrome-c reductase catalytic subunit CYT1): null, systematic mutation set PMID:20691087
- NDE2: null, systematic mutation set PMID:20691087
- CPP1 (cysteine-rich palmitoylated domain-containing protein CPP1): null, systematic mutation set PMID:20691087
- YLR122C: null, systematic mutation set PMID:20691087
- YJL193W: null, systematic mutation set PMID:20691087
- OCA2: null, systematic mutation set PMID:20691087
- RIM20: null, systematic mutation set PMID:20691087
- VHC1: null, systematic mutation set PMID:20691087
- NCE102: null, systematic mutation set PMID:20691087
- PGD1: null, systematic mutation set PMID:20691087
- ADO1: null, systematic mutation set PMID:20691087
- YLL020C: null, systematic mutation set PMID:20691087
- FUS1: null, systematic mutation set PMID:20691087
- THI12: null, systematic mutation set PMID:20691087
- ESBP6: null, systematic mutation set PMID:20691087
- GLO4: null, systematic mutation set PMID:20691087
- PEX27 (Pex27p): null, systematic mutation set PMID:20691087
- TPA1: null, systematic mutation set PMID:20691087
- RIM8: null, systematic mutation set PMID:20691087
- MAM1 (Mam1p): null, systematic mutation set PMID:20691087
- YNL296W: null, systematic mutation set PMID:20691087
- RPL22A: null, systematic mutation set PMID:20691087
- SRY1: null, systematic mutation set PMID:20691087
- BGL2: null, systematic mutation set PMID:20691087
- HMG2: null, systematic mutation set PMID:20691087
- UBI4: null, systematic mutation set PMID:20691087
- SBE22: null, systematic mutation set PMID:20691087
- TLG2: null, systematic mutation set PMID:20691087
- ECM31: null, systematic mutation set PMID:20691087
- CRZ1: null, systematic mutation set PMID:20691087
- APP1: null, systematic mutation set PMID:20691087
- ILV1: null, systematic mutation set PMID:20691087
- KTR4 (putative mannosyltransferase): null, systematic mutation set PMID:20691087
- SPO21: null, systematic mutation set PMID:20691087
- YJR149W: null, systematic mutation set PMID:20691087
- YEF3: overexpression, classical genetics PMID:22888004
- IKI3: null, systematic mutation set PMID:20691087
- RDH54: null, systematic mutation set PMID:20691087
- SPC72: null, systematic mutation set PMID:20691087
- YOR289W (uncharacterized protein): null, systematic mutation set PMID:20691087
- AAT2: null, systematic mutation set PMID:20691087
- IRC8: null, systematic mutation set PMID:20691087
- SUM1: null, systematic mutation set PMID:20691087
- YLR287C: null, systematic mutation set PMID:20691087
- SRB2: null, systematic mutation set PMID:20691087
- EFM4: null, systematic mutation set PMID:20691087
- CHS5: null, systematic mutation set PMID:20691087
- VPS74: null, systematic mutation set PMID:20691087
- RIP1: null, systematic mutation set PMID:20691087
- SHC1: null, systematic mutation set PMID:20691087
- ARP6: null, systematic mutation set PMID:20691087
- RPS8A: null, systematic mutation set PMID:20691087
- MAP2: null, systematic mutation set PMID:20691087
- FUN12: null, classical genetics PMID:12507428
- DBF2: null, systematic mutation set PMID:20691087
- EAF7: null, systematic mutation set PMID:20691087
- YMR304C-A: null, systematic mutation set PMID:20691087
- SUR7: null, systematic mutation set PMID:20691087
- YLR124W: null, systematic mutation set PMID:20691087
- SUN4: null, systematic mutation set PMID:20691087
- IZH1: null, systematic mutation set PMID:20691087
- FLX1: null, systematic mutation set PMID:20691087
- VPS64: null, systematic mutation set PMID:20691087
- RGM1: null, systematic mutation set PMID:20691087
- VMA7: null, systematic mutation set PMID:20691087
- HUR1 (Hur1p): null, systematic mutation set PMID:20691087
- ECM23: null, systematic mutation set PMID:20691087
- PEX34: null, systematic mutation set PMID:20691087
- COT1: null, systematic mutation set PMID:20691087
- YOR186W: null, systematic mutation set PMID:20691087
- SPR3 (septin SPR3): null, systematic mutation set PMID:20691087
- FUN19: null, systematic mutation set PMID:20691087
